GO term: positive regulation of nuclear-transcribed mRNA catabolic process, deadenylation-dependent decay
Species: Rattus norvegicus
Database: Gene Ontology annotations
Description: Any process that activates or increases the frequency, rate or extent of nuclear-transcribed mRNA catabolic process, deadenylation-dependent decay.
Identifier: GO:1900153
Synonyms: positive regulation of deadenylation-dependent mRNA decay; positive regulation of mRNA breakdown, deadenylation-dependent decay; positive regulation of mRNA catabolic process, deadenylation-dependent; positive regulation of mRNA catabolic process, deadenylylation-dependent; positive regulation of mRNA catabolism, deadenylation-dependent; positive regulation of mRNA catabolism, deadenylylation-dependent
Parent terms: is a positive regulation of mRNA catabolic process; is a regulation of nuclear-transcribed mRNA catabolic process, deadenylation-dependent decay
Regulates: positively regulates nuclear-transcribed mRNA catabolic process, deadenylation-dependent decay
Aspect: biological process
Evidence codes: IDA direct assay; IEA electronic annotation; ISO sequence orthology; ISS sequence or structural similarity

Genes annotated directly (6):
- Ago2 (argonaute RISC catalytic component 2): involved in, ISS; ISO
- Cnot7 (CCR4-NOT transcription complex, subunit 7): involved in, ISO
- Pabpc1 (poly(A) binding protein, cytoplasmic 1): involved in, ISS; IEA; ISO
- Tob1 (transducer of ErbB-2.1): involved in, ISS; ISO
- Zfp36 (zinc finger protein 36): involved in, ISS; ISO
- Zfp36l1 (zinc finger protein 36, C3H type-like 1): involved in, IDA PMID:12748283

Genes annotated directly: involved in, IEA; ISO (7):
Cnot1, Cpeb3, Dhx36, Helz, Tnrc6b, Tnrc6c, Zfp36l2
